Organism: Candida albicans SC5314
Source: Gene Ontology annotations
Aspect: molecular function
Evidence codes: IEA electronic annotation

Genes annotated directly (2):
- CAALFM_C200810CA (uncharacterized protein): enables, IEA
- CAALFM_C209670CA (iron-sulfur cluster assembly protein): enables, IEA

GO term: ATP-dependent FeS chaperone activity
Binding to and delivering metal ions to a target protein, driven by ATP hydrolysis.
Identifier: GO:0140663
Synonyms: ATP-dependent FeS carrier activity
Parent terms: is a metallochaperone activity; is a ATP-dependent activity
